# Decreased Basophil Cell Number (MP:0002607)

Organism: Mus musculus
Source: Enrichr library KOMP2 Mouse Phenotypes 2022
Set type: genes associated with a phenotype
Resource: https://www.mousephenotype.org/

Genes (9):
Pard3, Kcnj10, Ube2b, Col4a3, Ablim3, Pcdhb13, Blnk, Chmp4c, Got1
